Organism: Homo sapiens
Source: DisGeNET, all sources
Class: Disease or Syndrome

Score 0.3 or more (19):
- TRPV4 (transient receptor potential cation channel subfamily V member 4)
- COL2A1 (collagen type II alpha 1 chain)
- FLNA (filamin A)
- HSPG2 (heparan sulfate proteoglycan 2)
- TRAPPC2 (trafficking protein particle complex subunit 2)
- THRA (thyroid hormone receptor alpha)
- COL9A1 (collagen type IX alpha 1 chain)
- COL11A1 (collagen type XI alpha 1 chain)
- DLL3 (delta like canonical Notch ligand 3)
- SLC10A7 (solute carrier family 10 member 7)
- BCL2 (BCL2 apoptosis regulator)
- FLT1 (fms related receptor tyrosine kinase 1)
- GLB1 (galactosidase beta 1)
- KDR (kinase insert domain receptor)
- VEGFA (vascular endothelial growth factor A)
- CHST3 (carbohydrate sulfotransferase 3)
- ADAMTSL2 (ADAMTS like 2)
- PISD (phosphatidylserine decarboxylase)
- SOST (sclerostin)

Score 0.1 to 0.3 (104):
ATF2 FGFR3 TGFB2 TGFBR1 RUNX2 CTSK SLC26A2 DMP1 KIF22 LIFR PTH1R GDF5 LEMD3 DYM ALG9 ACTB ACTG1 AKT1 ALDH3A2 BMPR1B CDH3 COL3A1 DCC DUSP6 ERF
FGF8 FGFR1 GJA1 GLI3 GNAS HBB IDUA IHH ANOS1 KCNJ8 KRAS LMX1B NEU1 NOTCH2 P4HB ENPP1 PEX1 PEX6 PEX7 PEX10 PEX12 PEX13 PEX14 PHYH CTSA
PTEN PEX19 PEX2 PEX5 SOX10 TACR3 TCOF1 TYROBP PEX3 DCHS1 PEX11B HESX1 FGF17 TRIP11 HS6ST1 RECQL4 PEX16 POLR1C IFT140 SEC24D ABCC9 SF3B4 SEMA3A SEC23A B4GALT7
FLRT3 NSMF IFT172 POLR1D DYNC2LI1 TREM2 IL17RD DYNC2I1 CHD7 PEX26 WDR11 ANKH IFT80 WDR19 NLRC4 PROK2 FAT4 DYNC2H1 TTC21B SPRY4 KISS1R DYNC2I2 TMEM67 SLC39A13 NLRP3
PROKR2 CEP120 CCDC141 FEZF1

Score below 0.1, mostly text-mined (84):
- SHOX (SHOX homeobox)
- RMRP (RNA component of mitochondrial RNA processing endoribonuclease)
- COMP (cartilage oligomeric matrix protein)
- FLNB (filamin B)
- MATN3 (matrilin 3)
- CSGALNACT1 (chondroitin sulfate N-acetylgalactosaminyltransferase 1)
- ACAN (aggrecan)
- COL10A1 (collagen type X alpha 1 chain)
- NPR2 (natriuretic peptide receptor 2)
- PGM3 (phosphoglucomutase 3)
- EBP (EBP cholestenol delta-isomerase)
- COL9A2 (collagen type IX alpha 2 chain)
- CSF1R (colony stimulating factor 1 receptor)
- EXTL3 (exostosin like glycosyltransferase 3)
- GH1 (growth hormone 1)
- GOLGB1 (golgin B1)
- NPPC (natriuretic peptide C)
- SOX9 (SRY-box transcription factor 9)
- MAB21L2 (mab-21 like 2)
- POP1 (POP1 ribonuclease P/MRP subunit)
- XYLT1 (xylosyltransferase 1)
- ACP5 (acid phosphatase 5, tartrate resistant)
- ACVR1 (activin A receptor type 1)
- ALPL (alkaline phosphatase, biomineralization associated)
- ATF4 (activating transcription factor 4)
- NKX3-2 (NK3 homeobox 2)
- BGLAP (bone gamma-carboxyglutamate protein)
- BMP2 (bone morphogenetic protein 2)
- COL1A1 (collagen type I alpha 1 chain)
- COL11A2 (collagen type XI alpha 2 chain)
- FBN1 (fibrillin 1)
- FZD2 (frizzled class receptor 2)
- GALNS (galactosamine (N-acetyl)-6-sulfatase)
- GYPA (glycophorin A (MNS blood group))
- GYPB (glycophorin B (MNS blood group))
- GYPE (glycophorin E (MNS blood group))
- HSPA9 (heat shock protein family A (Hsp70) member 9)
- IGF1 (insulin like growth factor 1)
- LFNG (LFNG O-fucosylpeptide 3-beta-N-acetylglucosaminyltransferase)
- LTBP3 (latent transforming growth factor beta binding protein 3)
- MATN1 (matrilin 1)
- NAGLU (N-acetyl-alpha-glucosaminidase)
- NEK1 (NIMA related kinase 1)
- NTRK1 (neurotrophic receptor tyrosine kinase 1)
- ROR2 (ROR family WNT receptor 2)
- PDE4D (phosphodiesterase 4D)
- PRKAR1A (protein kinase cAMP-dependent type I regulatory subunit alpha)
- PTH (parathyroid hormone)
- PTHLH (parathyroid hormone like hormone)
- SLC13A1 (solute carrier family 13 member 1)
- STAT1 (signal transducer and activator of transcription 1)
- TRPS1 (transcriptional repressor GATA binding 1)
- CHST1 (carbohydrate sulfotransferase 1)
- MBTPS1 (membrane bound transcription factor peptidase, site 1)
- CCN6 (cellular communication network factor 6)
- PAPSS2 (3'-phosphoadenosine 5'-phosphosulfate synthase 2)
- EFTUD2 (elongation factor Tu GTP binding domain containing 2)
- EIF2AK3 (eukaryotic translation initiation factor 2 alpha kinase 3)
- KIAA0753 (KIAA0753)
- MMDK (Mesomelic dysplasia, Kantaputra type)
- FST (follistatin)
- TRAPPC2B (trafficking protein particle complex subunit 2B)
- SLC35D1 (solute carrier family 35 member D1)
- SLC35A3 (solute carrier family 35 member A3)
- SMUG1 (single-strand-selective monofunctional uracil-DNA glycosylase 1)
- RMP64 (ribonuclease MRP subunit p64)
- C2CD3 (C2 domain containing 3 centriole elongation regulator)
- B3GAT3 (beta-1,3-glucuronyltransferase 3)
- AFF4 (ALF transcription elongation factor 4)
- SMARCAL1 (SNF2 related chromatin remodeling annealing helicase 1)
- SBDS (SBDS ribosome maturation factor)
- NANS (N-acetylneuraminate synthase)
- IARS2 (isoleucyl-tRNA synthetase 2, mitochondrial)
- CYP26B1 (cytochrome P450 family 26 subfamily B member 1)
- DDRGK1 (DDRGK domain containing 1)
- GNPTAB (N-acetylglucosamine-1-phosphate transferase subunits alpha and beta)
- FGD3 (FYVE, RhoGEF and PH domain containing 3)
- RSPRY1 (ring finger and SPRY domain containing 1)
- AMER1 (APC membrane recruitment protein 1)
- SGMS2 (sphingomyelin synthase 2)
- TAPT1 (transmembrane anterior posterior transformation 1)
- SH3PXD2B (SH3 and PX domains 2B)
- MIR140 (microRNA 140)
- SKAP1-AS2 (SKAP1 antisense RNA 2)

Disease: Osteochondrodysplasias
UMLS: C0029422
